Organism: Rattus norvegicus
Source: Rat Genome Database disease ontology annotations
Evidence codes: ISO sequence orthology

Genes annotated directly (1):
- Ldhb: ISO from CTD; ISO from OMIM; ISO from ClinVar PMID:25741868

Disease: Lactate Dehydrogenase B Deficiency
Identifier: DOID:9002868
Synonyms: GLYCOGEN STORAGE DISEASE DUE TO LACTATE DEHYDROGENASE H-SUBUNIT DEFICIENCY; LDHBD; LDHB-RELATED CONDITION
Parent terms: is a inherited metabolic disorder
